Organism: Homo sapiens
Source: LncTarD

Positively regulated targets (1):
- PTEN (phosphatase and tensin homolog): Clear cell renal cell carcinoma, histone modification, cell proliferation(+);cell migration(+);cell invasion(+);PTEN/AKT signaling pathway(+); PMID 31592114

Negatively regulated targets (2):
- IL6 (interleukin 6): Hepatocellular carcinoma, transcriptional regulation, cell growth(-); PMID 26812074
- STAT3 (signal transducer and activator of transcription 3): Hepatocellular carcinoma, cell growth(-); PMID 26812074

Regulator (lncRNA or gene): lnc-DILC
